dendritic spine
Caenorhabditis elegans, Gene Ontology annotations

A small, membranous protrusion from a dendrite that forms a postsynaptic compartment, typically receiving input from a single presynapse. They function as partially isolated biochemical and an electrical compartments. Spine morphology is variable:they can be thin, stubby, mushroom, or branched, with a continuum of intermediate morphologies. They typically terminate in a bulb shape, linked to the dendritic shaft by a restriction. Spine remodeling is though to be involved in synaptic plasticity.

Identifier: GO:0043197
Synonyms: dendrite spine
Parent terms: is a neuron spine; is a postsynapse; part of dendrite
Aspect: cellular component
Evidence codes: IBA biological aspect of ancestor

Genes annotated directly (2):
- lin-10 (Protein lin-10): is active in, IBA
- shn-1 (Protein shank): is active in, IBA
